Organism: Caenorhabditis elegans
Source: Alliance of Genome Resources disease annotations
Evidence codes: IEA electronic annotation

Associated genes (27):
- ahr-1 (Aryl hydrocarbon receptor protein 1): marker via orthology, IEA based on AHR (Hsa)
- akt-1 (Serine/threonine-protein kinase akt-1): marker via orthology, IEA based on AKT1 (Hsa)
- akt-2 (Serine/threonine-protein kinase akt-2): marker via orthology, IEA based on AKT1 (Hsa)
- apl-1 (Amyloid-beta-like protein): marker via orthology, IEA based on App (Rno)
- cpt-1 (carnitine O-palmitoyltransferase): marker via orthology, IEA based on Cpt1a (Rno)
- ddr-2 (Discoidin domain-containing receptor tyrosine kinase B): marker via orthology, IEA based on DDR1 (Hsa)
- lrp-2 (EGF-like domain-containing protein): marker via orthology, IEA based on Lrp1 (Rno)
- nhr-159 (NR LBD domain-containing protein;Nuclear Hormone Receptor family): marker via orthology, IEA based on Nr1h4 (Rno)
- nhr-188 (Nuclear Hormone Receptor family): marker via orthology, IEA based on Nr1h4 (Rno)
- nhr-189 (Nuclear Hormone Receptor family): marker via orthology, IEA based on Nr1h4 (Rno)
- nhr-253 (Nuclear Hormone Receptor family): marker via orthology, IEA based on Nr1h4 (Rno)
- pgp-12 (P-GlycoProtein related): marker via orthology, IEA based on Abcb11 (Rno)
- pgp-14 (P-glycoprotein 14): marker via orthology, IEA based on Abcb11 (Rno)
- pgp-2 (ABC-type xenobiotic transporter): marker via orthology, IEA based on Abcb11 (Rno)
- pgp-3 (Multidrug resistance protein pgp-3): marker via orthology, IEA based on Abcb11 (Rno)
- pgp-4 (P-GlycoProtein related): marker via orthology, IEA based on Abcb11 (Rno)
- pgp-6 (P-GlycoProtein related): marker via orthology, IEA based on Abcb11 (Rno)
- pgp-7 (P-GlycoProtein related): marker via orthology, IEA based on Abcb11 (Rno)
- pgp-8 (P-GlycoProtein related): marker via orthology, IEA based on Abcb11 (Rno)
- sbp-1 (Processed sterol regulatory element binding protein sbp-1): marker via orthology, IEA based on Srebf1 (Rno)
- srp-2 (Serpin domain-containing protein): marker via orthology, IEA based on AGT (Hsa)
- srp-6 (Serpin domain-containing protein): marker via orthology, IEA based on AGT (Hsa)
- srp-7 (Serpin domain-containing protein): marker via orthology, IEA based on AGT (Hsa)
- srp-8 (Serpin domain-containing protein): marker via orthology, IEA based on AGT (Hsa)
- tol-1 (TIR domain-containing protein): marker via orthology, IEA based on Tlr4 (Rno)
- W03F9.4 (Choline/carnitine acyltransferase domain-containing protein): marker via orthology, IEA based on Cpt1a (Rno)
- Y71G10AR.4 (P3 protein): marker via orthology, IEA based on Slc10a1 (Rno)

Disease: alcoholic hepatitis
INFLAMMATION of the LIVER due to ALCOHOL ABUSE. It is characterized by NECROSIS of HEPATOCYTES, infiltration by NEUTROPHILS, and deposit of MALLORY BODIES. Depending on its severity, the inflammatory lesion may be reversible or progress to LIVER CIRRHOSIS.
Identifier: DOID:12351
Synonyms: acute alcoholic hepatitis; acute alcoholic liver disease; chronic alcoholic hepatitis
Parent terms: is a alcohol-associated liver disease; is a hepatitis
